I2R
Caenorhabditis elegans, WormBase anatomy annotations

Pharyngeal interneurons, ant sensory.

Identifier: WBbt:0004743
Parent terms: is a I2 neuron

Genes expressed here (30):
- ceh-34 (Homeobox protein ceh-34): WBPaper00037049; WBPaper00060123 | enriched, WBPaper00061651
- alr-1 (Homeobox ARX homolog alr-1): WBPaper00026656; WBPaper00060123
- unc-86 (Transcription factor unc-86): WBPaper00001357
- dop-4 (Dopamine receptor 4): WBPaper00026646
- srx-22 (7TM GPCR serpentine receptor class x (Srx) domain-containing protein): WBPaper00053510
- unc-47 (Vesicular GABA transporter): WBPaper00050266
- unc-103 (Cyclic nucleotide-binding domain-containing protein;Potassium voltage-gated channel unc-103): WBPaper00027020
- npr-22 (Neuropeptide receptor 22): WBPaper00052980
- nlp-8 (SFDRMGGTEFGLM): WBPaper00004975
- ser-7 (G-protein coupled receptors family 1 profile domain-containing protein): WBPaper00026843 | enriched, WBPaper00061651
- aqp-5 (AQuaPorin or aquaglyceroporin related): WBPaper00060815; WBPaper00029039 | enriched, WBPaper00061651
- nlp-3 (Neuropeptide-Like Protein): WBPaper00004975; WBPaper00056096 | enriched, WBPaper00061651
- rig-5 (Ig-like domain-containing protein): WBPaper00033047
- srr-3 (Gustatory receptor): uncertain, WBPaper00053510
- flp-5 (GAKFIRF-amide): uncertain, WBPaper00024197
- rig-1 (neuRonal IGCAM): WBPaper00033047
- exc-7 (RRM domain-containing protein): WBPaper00058767
- gur-3 (Gustatory receptor family protein 3): WBPaper00046411 | enriched, WBPaper00061651
- eat-4 (Major facilitator superfamily (MFS) profile domain-containing protein;putative vesicular glutamate transporter eat-4): WBPaper00044482; WBPaper00048388; WBPaper00060815 | enriched, WBPaper00061651
- flp-15 (FMRF-Like Peptide): WBPaper00024197 | enriched, WBPaper00061651
- glr-8 (Ionotropic glutamate receptor L-glutamate and glycine-binding domain-containing protein): WBPaper00004567
- prdx-2 (Peroxiredoxin prdx-2): WBPaper00006517; WBPaper00046411 | enriched, WBPaper00061651
- ceh-2 (Homeobox protein ceh-2): WBPaper00060815
- ceh-32 (Homeobox protein ceh-32): WBPaper00060123 | enriched, WBPaper00061651
- glr-7 (GLutamate Receptor family (AMPA)): WBPaper00004567
- tba-2 (Tubulin alpha-2 chain): WBPaper00001859
- pnc-1 (nicotinamidase): WBPaper00045161 | enriched, WBPaper00061651
- ntr-1 (G-protein coupled receptors family 1 profile domain-containing protein;Nematocin receptor 1): WBPaper00041684
- ric-19 (Resistance to inhibitors of cholinesterase protein 19): WBPaper00004371
- srab-4 (Serpentine Receptor, class AB (Class A-like)): WBPaper00024667

Genes expressed here: WBPaper00060123 (18):
ceh-100, ceh-14, ceh-21, ceh-30, ceh-38, ceh-39, ceh-41, ceh-44, ceh-48, ceh-54, ceh-58, ceh-74, ceh-79, ceh-82, ceh-88, ceh-89, nsy-7, pros-1

Genes expressed here: enriched, WBPaper00061651 (56):
adah-1 amx-2 bigr-1 C01G5.25 C06G3.3 C17H11.1 C18G1.1 C54E4.4 cyp-33C8 D1053.3 dct-16 dpy-20 eya-1 F13H10.6 F14B6.2 F28F5.4 F29B9.5 F54B8.4 F59B10.5 flp-34 gcn-1 glb-19 glna-3 gsr-1 gst-5
K02E10.6 lgc-1 lgc-13 lgc-18 lgc-19 lgc-29 ncam-1 nhr-15 nlp-10 nlp-43 nlp-59 nlp-7 nlp-79 nssp-38 nxnr-1 pkc-2 R10H10.4 rplp-0 sdpn-1 spi-3 srb-16 srr-4 T25F10.4 tag-120 tald-1
tsp-11 uig-1 vamp-8 wrt-5 Y37D8A.6 ZK757.1
